methylated histone binding (GO:0035064)
Danio rerio, FishEnrichr library GO Molecular Function 2018

Set type: genes annotated to a Gene Ontology molecular function

Genes (22):
- glyr1 (glyoxylate reductase 1 homolog (Arabidopsis))
- jarid2a (jumonji and AT-rich interaction domain containing 2a)
- jarid2b (jumonji and AT-rich interaction domain containing 2b)
- kdm4aa (lysine demethylase 4A a)
- kdm4ab (lysine demethylase 4A b)
- kdm4b (lysine demethylase 4B)
- kdm4c (lysine demethylase 4C)
- kdm5ba (lysine demethylase 5Ba)
- kdm5bb (lysine demethylase 5Bb)
- kdm5c (lysine demethylase 5C)
- lrwd1 (leucine-rich repeats and WD repeat domain containing 1)
- msh6 (mutS homolog 6 (E. coli))
- mtf2 (metal response element binding transcription factor 2)
- phf1 (PHD finger protein 1)
- phf19 (PHD finger protein 19)
- phf2 (PHD finger protein 2)
- phf8 (PHD finger protein 8)
- rag2 (recombination activating gene 2)
- rrp8 (ribosomal RNA processing 8)
- sgf29 (SAGA complex associated factor 29)
- tdrd3 (tudor domain containing 3)
- uhrf1 (ubiquitin-like with PHD and ring finger domains 1)
